# hypereosinophilic syndrome

Organism: Xenopus laevis
Source: Alliance of Genome Resources disease annotations
Evidence codes: IEA electronic annotation

A leukocyte disease that is characterized by high numbers of eosinophils which over time enter various tissues, eventually damaging organs.

Associated genes (5):
- f5.L (coagulation factor V (proaccelerin, labile factor) L homeolog): implicated via orthology, IEA based on F5 (Hsa)
- fip1l1.S (factor interacting with PAPOLA and CPSF1 S homeolog): implicated via orthology, IEA based on FIP1L1 (Hsa)
- pdgfra.L (platelet derived growth factor receptor alpha L homeolog): implicated via orthology, IEA based on PDGFRA (Hsa)
- pdgfra.S (platelet derived growth factor receptor alpha S homeolog): implicated via orthology, IEA based on PDGFRA (Hsa)
- fip1l1.L (factor interacting with PAPOLA and CPSF1 L homeolog): implicated via orthology, IEA based on FIP1L1 (Hsa)

Further genes annotated to more specific terms (5):
- cxcl10.L (C-X-C motif chemokine ligand 10 L homeolog)
- cxcl10.S (C-X-C motif chemokine ligand 10 S homeolog)
- cxcl9.S (C-X-C motif chemokine ligand 9 S homeolog)
- il10.L (interleukin 10 L homeolog)
- il10.S (interleukin 10 S homeolog)

Identifier: DOID:999
Synonyms: eosinophilic leukemia; Eosinophilic Leukemias; eosinophilic leukocytosis; HES; Hypereosinophilic Syndromes; Loeffler's endocarditis
Parent terms: is a syndrome; is a Eosinophilia
Child terms with annotated genes: pulmonary eosinophilia (5)
